Organism: Homo sapiens
Source: DisGeNET, all sources
Class: Finding

Score 0.1 to 0.3 (129):
ADSS2 BDNF BMPR2 BRCA1 CCNT2 CHUK CYP21A2 DNA2 ARID3A EIF4E EIF4EBP1 F12 ACSL1 GNRH1 GRK6 GSPT1 MSH6 KCNQ1 KPNA3 MSH5 NFKBIL1 PNP NRCAM POLG PPP5C
PRIM1 PSPH SELE SMARCA4 SOD2 TLE4 UQCRH PRRC2A HSD17B6 H1-10 ASH2L EXO1 PIWIL1 VPS9D1 TLK1 USP3 CERT1 STX6 NBR2 LRRC41 VAT1 DDX17 TENT4A DIDO1 POLG2
RNF44 PTGR1 TCF25 MGA TTC28 TNPO3 ZNF346 ADGRA2 TIPARP GORASP2 ABHD12 NMRK2 SLCO4A1 HAPSTR1 NUSAP1 CCZ1 UIMC1 INO80 CCNJ ZRANB1 APTX ZCCHC2 CDKAL1 TASOR2 RHBDL2
OCIAD1 BANP RIF1 PARL CHD7 FIRRM DNAJC11 ESYT2 PITPNM2 FNDC4 FTO ZFHX4 FBXO11 SLC44A4 TDRD3 ABRAXAS1 RPAIN BRSK1 MCM8 TNRC18 SLC60A2 HELB PGAP3 HELQ SPPL3
MSI2 UROC1 C5orf47 NOBOX TMEM120B ZNF483 ZFPM1 RILPL2 NLRP11 SYCP2L METAP1D H2AZ1-DT BOD1L1 TMEM150B FRYL H2BC19P CASTOR3P LIN28B BDNF-AS CYP2AB1P ENTPD1-AS1 CCDC30 SEMA3F-AS1 MSH5-SAPCD1 LINC01505
LINC01229 SLC7A14-AS1 MAFTRR LINC02666

Disease: Age at menopause
UMLS: C1629609
